phenylpyruvate tautomerase activity
Canis lupus familiaris, Gene Ontology annotations

Catalysis of the reaction: keto-phenylpyruvate = enol-phenylpyruvate.

Identifier: GO:0050178
Synonyms: phenylpyruvate keto--enol tautomerase activity; phenylpyruvate keto-enol-isomerase activity; phenylpyruvic keto--enol isomerase activity
Parent terms: is a intramolecular oxidoreductase activity, interconverting keto- and enol-groups
Aspect: molecular function
Evidence codes: IBA biological aspect of ancestor; IEA electronic annotation

Genes annotated directly (2):
- DDT (D-dopachrome tautomerase): enables, IBA; IEA
- MIF (macrophage migration inhibitory factor): enables, IEA; IBA
